# negative regulation of G2/M transition of mitotic cell cycle

Organism: Candidozyma auris
Source: Gene Ontology annotations
Aspect: biological process
Evidence codes: IEA electronic annotation

Any signaling pathway that decreases or inhibits the activity of a cell cycle cyclin-dependent protein kinase to modulate the switch from G2 phase to M phase of the mitotic cell cycle.

Genes annotated directly: acts upstream of or within, IEA (8):
- B9J08_000141
- B9J08_001138
- B9J08_001868
- B9J08_001890
- B9J08_002792
- B9J08_003453
- B9J08_004369
- B9J08_005450

Further genes annotated to more specific terms (12):
B9J08_000412 B9J08_002322 B9J08_002829 B9J08_003937 B9J08_004578 B9J08_004596 B9J08_004954 B9J08_005144 B9J08_005249 B9J08_005418 MEC1 MEC3

Identifier: GO:0010972
Synonyms: negative regulation of mitotic entry
Parent terms: is a regulation of G2/M transition of mitotic cell cycle; is a negative regulation of mitotic cell cycle phase transition; is a negative regulation of cell cycle G2/M phase transition
Regulates: negatively regulates G2/M transition of mitotic cell cycle
Child terms with annotated genes: mitotic G2 cell size control checkpoint signaling (1); mitotic G2/M transition checkpoint (10); mitotic cytokinesis checkpoint signaling (3)
